# GAUUUCA

Organism: Gallus gallus
Source: miEAA, miRBase Seed family mature

microRNAs (1):
- gga-miR-1784b-3p
